Organism: Xenopus laevis
Source: Alliance of Genome Resources disease annotations
Evidence codes: IEA electronic annotation

Associated genes (2):
- frem2.L (FRAS1 related extracellular matrix protein 2 L homeolog): implicated via orthology, IEA based on FREM2 (Hsa)
- frem2.S (FRAS1 related extracellular matrix protein 2 S homeolog): implicated via orthology, IEA based on FREM2 (Hsa)

Disease: Fraser syndrome 2
A Fraser syndrome that has material basis in homozygous or compound heterozygous mutation in the FREM2 gene on chromosome 13q13.3.
Identifier: DOID:0111407
Synonyms: FRASRS2
Parent terms: is a Fraser syndrome
